Organism: Homo sapiens
Source: Harmonizome dataset GWASdb SNP-Disease Associations
Set type: disease
Association: gene-disease associations by manual GWAS curation
Measurement: genetic association by data aggregation from genome-wide association and other genetic association studies

Genes (23):
RET, CSGALNACT2, RASGEF1A, GFRA1, KIR2DS4, NRG1, ABHD1, TACC2, GNG4, ABLIM1, TCERG1L, ANTXRL, CAPN5, ADARB2, MCC, GJA8, UGT1A1, MED20, PEBP4, CNTN4, SORCS3, GRM8, AUTS2

Gene list: colonic disease
Link: http://jjwanglab.org/gwasdb/gwasdb2/gwasdb2/go_trait/DOID:5353
